Organism: Drosophila melanogaster
Source: FlyBase phenotype annotations (phenotypic class, or the anatomical structure affected)

Genes whose perturbation gives this phenotype (11):
- Gr33a (Gustatory receptor 33a): Gr33a<1> PMID:29133786
- Ir56b (Ionotropic receptor 56b): Ir56b<MB09950> (adult stage) PMID:38573740
- Gr39b (Gustatory receptor 39b): Gr39b<1> PMID:29133786
- Gr59c (Gustatory receptor 59c): Gr59c<Δ> PMID:26880560; Gr59c<1> PMID:29133786
- Gr22e (Gustatory receptor 22e): Gr22e<LL05566> PMID:29133786
- Gr32a (Gustatory receptor 32a): Gr32a<KO> PMID:29133786
- Ir76b (Ionotropic receptor 76b): Ir76b<1> (adult stage) PMID:38573740
- Ir25a (Ionotropic receptor 25a): Ir25a<2> (adult stage) PMID:38573740
- Ir7a (Ionotropic receptor 7a): Ir7a<1> PMID:30726729
- Gr22f (Gustatory receptor 22f): Gr22f<1> PMID:29133786
- Ir7c (Ionotropic receptor 7c): Ir7c<GAL4> (adult stage) PMID:38573740

Further genes annotated to more specific terms (10):
trpl, Gr9a, Gr98a, Ir67a, alka, Ir94f, Ir7g, Gr8a, Ir51b, OtopLa

Phenotype: short labellar taste bristle
Shortest of the three main labellar taste bristle types, it is around 15 micrometers long and is curved in a medial direction (Shanbhag et al., 2001). These taste bristles contain the sensory dendrites of 4 gustatory receptor neurons (Shanbhag et al., 2001), which can be sensitive to sugars, bitter stimuli, salt, or water (Meunier et al., 2003; Fujishiro et al., 1984), and one mechanosensory neuron (Shanbhag et al., 2001).
Identifier: FBbt:00007413
Synonyms: S-type sensillum; sTB
Parent terms: is a labellar taste bristle; part of labellar cap
Child terms with annotated genes: short labellar taste bristle S-a (13); short labellar taste bristle S-b (6); short labellar taste bristle S-c (3)
